atrial septum morphogenesis
Bos taurus, Gene Ontology annotations

The developmental process in which atrial septum is generated and organized. The atrial septum separates the upper chambers (the atria) of the heart from one another.

Identifier: GO:0060413
Synonyms: interatrial septum morphogenesis
Parent terms: is a cardiac septum morphogenesis; part of cardiac atrium morphogenesis; part of atrial septum development
Child terms with annotated genes: atrial septum primum morphogenesis (1); atrial septum secundum morphogenesis (1)
Aspect: biological process
Evidence codes: IEA electronic annotation

Genes annotated directly: involved in, IEA (4):
- NOTCH2 (notch receptor 2)
- TBX20 (T-box transcription factor 20)
- BMPR2 (bone morphogenetic protein receptor type 2)
- GATA4 (GATA binding protein 4)
